Organism: Caenorhabditis elegans
Source: WormEnrichr library Anatomic Associations WormBase 2018
Set type: genes associated with an anatomical structure

Genes (146):
- mir-1821 (miscRNA)
- trpa-2 (Ion_trans domain-containing protein)
- nphp-4 (uncharacterized protein)
- dyf-3 (Clusterin-associated protein 1 homolog)
- fkh-8 (Forkhead box protein pes-1)
- nssp-63 (CC domain-containing protein;UPAR/Ly6 domain-containing protein)
- cng-2 (Cyclic nucleotide-binding domain-containing protein)
- unc-5 (Netrin receptor unc-5)
- srd-33 (Serpentine receptor class delta-33)
- efn-2 (Ephrin RBD domain-containing protein)
- nhr-67 (Nuclear hormone receptor family member nhr-67)
- cup-5 (Polycystin cation channel PKD1/PKD2 domain-containing protein)
- zig-1 (Zwei Ig domain protein zig-1)
- mgl-3 (G-protein coupled receptors family 3 profile domain-containing protein)
- trp-2 (Transient receptor ion channel domain-containing protein)
- trx-2 (Thioredoxin;putative thioredoxin-2)
- che-1 (C2H2-type domain-containing protein;Transcription factor che-1)
- Y55D5A.1 (Mediator complex subunit 8)
- lsy-6 (ncRNA)
- C39D10.5 ('chromo' domain containing protein)
- nhr-50 (Nuclear receptor domain-containing protein)
- trak-1 (HAP1 N-terminal domain-containing protein)
- nphp-1 (Nephrocystin-1-like protein)
- ncx-4 (Sodium/calcium exchanger membrane region domain-containing protein)
- tax-2 (Cyclic nucleotide-binding domain-containing protein)
- csk-1 (Serine-threonine/tyrosine-protein kinase catalytic domain-containing protein;Tyrosine-protein kinase csk-1)
- osm-9 (Ion transport domain-containing protein)
- ttx-7 (Inositol monophosphatase ttx-7)
- syd-9 (Zinc finger protein syd-9)
- slo-2 (RCK N-terminal domain-containing protein)
- osg-1 (Rho guanine nucleotide exchange factor osg-1)
- tyra-2 (Tyramine receptor tyra-2)
- del-4 (Amiloride-sensitive sodium channel)
- srh-74 (Serpentine Receptor, class H)
- gcy-7 (Guanylate cyclase;Receptor-type guanylate cyclase gcy-7)
- tba-9 (Tubulin alpha chain)
- gcy-3 (Guanylate cyclase;Receptor-type guanylate cyclase gcy-3)
- crh-1 (CREB homolog crh-1)
- cog-1 (Homeobox domain-containing protein)
- nlp-57 (Neuropeptide-Like Protein)
- dop-5 (G-protein coupled receptors family 1 profile domain-containing protein)
- clc-6 (Clc-like protein)
- srx-76 (7TM GPCR serpentine receptor class x (Srx) domain-containing protein)
- cng-3 (Cyclic nucleotide-binding domain-containing protein)
- nlp-14 (Neuropeptide-Like Protein)
- hlh-10 (Helix-loop-helix protein 10)
- mir-273 (ncRNA)
- hlh-14 (Helix-loop-helix protein 14)
- npr-18 (Neuropeptide receptor 18)
- dpy-14 (Nematode cuticle collagen N-terminal domain-containing protein)
- ceh-38 (Homeobox protein ceh-38;One cut domain family member)
- flp-8 (FMRF-Like Peptide)
- eat-4 (Major facilitator superfamily (MFS) profile domain-containing protein;putative vesicular glutamate transporter eat-4)
- flp-6 (QQDSEVEREMM)
- gcy-12 (Receptor-type guanylate cyclase gcy-12)
- K07C11.10 (BBSome-interacting protein 1)
- npr-15 (Neuropeptide receptor 15)
- ncr-1 (NPC intracellular cholesterol transporter 1 homolog 1)
- del-2 (DEgenerin Like)
- dkf-2 (Serine/threonine-protein kinase dkf-2)
- ins-26 (INSulin related)
- daf-41 (Co-chaperone protein daf-41)
- plc-1 (1-phosphatidylinositol 4,5-bisphosphate phosphodiesterase epsilon-1;Phosphoinositide phospholipase C)
- ncs-1 (Neuronal calcium sensor 1)
- daf-25 (Dauer abnormal formation protein 25)
- ugt-56 (Putative UDP-glucuronosyltransferase ugt-56)
- mapk-15 (Mitogen-activated protein kinase 15)
- npr-1 (Neuropeptide receptor npr-1)
- ZK856.14 (Serpentine Receptor, class BC (Class B-like);Serpentine Receptor, class U)
- gcy-20 (Receptor-type guanylate cyclase gcy-20)
- osm-3 (Osmotic avoidance abnormal protein 3)
- elpc-1 (Elongator complex protein 1)
- src-1 (Tyrosine protein-kinase src-1)
- gcy-14 (Receptor-type guanylate cyclase gcy-14)
- egl-2 (Potassium voltage-gated channel protein eag)
- EGAP5.1 (Neuropeptide-Like Protein)
- mir-124 (ncRNA)
- flp-13 (SPSAVPLIRF-amide)
- gcy-19 (Guanylate cyclase)
- mir-793 (ncRNA)
- flp-25 (FMRF-Like Peptide)
- mir-791 (miscRNA)
- nlp-3 (Neuropeptide-Like Protein)
- unc-47 (Vesicular GABA transporter)
- aha-1 (Aryl hydrocarbon receptor nuclear translocator homolog)
- ins-32 (INSulin related)
- flp-4 (FMRF-Like Peptide)
- hen-1 (HEsitatioN behavior)
- nssp-62 (Neuropeptide-Like Protein)
- R102.2 (DUF4440 domain-containing protein)
- gcy-1 (Receptor-type guanylate cyclase gcy-1)
- tax-6 (Serine/threonine-protein phosphatase 2B catalytic subunit)
- arrd-4 (Arrestin C-terminal-like domain-containing protein)
- nlp-7 (Neuropeptide-like protein 7)
- lim-6 (LIM/homeobox protein lim-6)
- die-1 (C2H2-type domain-containing protein)
- C33A12.4 (TFIP11)
- flp-21 (GLGPRPLRF-amide)
- srab-14 (Serpentine receptor class alpha/beta-14)
- gcy-4 (Receptor-type guanylate cyclase gcy-4)
- tmc-1 (Transmembrane channel-like protein 1)
- npr-5 (G-protein coupled receptors family 1 profile domain-containing protein)
- srg-30 (Serpentine receptor class gamma-30)
- che-6 (Cyclic nucleotide-binding domain-containing protein)
- ins-22 (putative insulin-like peptide alpha-type 2)
- ins-35 (INSulin related)
- mps-1 (MiRP K channel accessory Subunit)
- unc-37 (Transcription factor unc-37)
- ztf-3 (C2H2-type domain-containing protein)
- spin-3 (Major facilitator superfamily (MFS) profile domain-containing protein)
- tbb-4 (Tubulin beta-4 chain)
- flp-20 (FMRF-Like Peptide)
- ceh-36 (Homeobox protein ceh-36)
- dac-1 (Dachshund homolog dac-1)
- egl-4 (cGMP-dependent protein kinase;cGMP-dependent protein kinase egl-4)
- lsy-27 (Zinc finger protein lsy-27)
- pcrg-1 (Parkin coregulated gene protein homolog)
- nhr-253 (Nuclear Hormone Receptor family)
- gcy-6 (Receptor-type guanylate cyclase gcy-6)
- dlc-2 (putative dynein light chain 2, cytoplasmic)
- elpc-3 (Elongator complex protein 3)
- cank-26 (Cilia- and flagella-associated protein 157)
- dop-3 (Dopamine receptor 3)
- pnc-1 (nicotinamidase)
- lsy-2 (Zinc finger protein lsy-2)
- nhr-36 (Nuclear hormone receptor E75)
- gcy-5 (Receptor-type guanylate cyclase gcy-5)
- ntr-1 (G-protein coupled receptors family 1 profile domain-containing protein;Nematocin receptor 1)
- osm-6 (Intraflagellar transport protein 52 C-terminal domain-containing protein)
- nlp-5 (Neuropeptide-Like Protein)
- dsc-1 (Homeobox protein dsc-1)
- ins-1 (Insulin-like peptide INSL5)
- unc-36 (Voltage-dependent calcium channel unc-36)
- nsy-7 (Transcription factor nsy-7)
- flp-5 (GAKFIRF-amide)
- ptb-1 (RRM domain-containing protein)
- del-3 (DEgenerin Like)
- H03A11.2 (NLPC_P60 domain-containing protein)
- pkc-1 (Protein kinase C;Protein kinase C-like 1B)
- nlp-60 (Neuropeptide-Like Protein)
- kvs-1 (BTB domain-containing protein)
- fozi-1 (Formin-homology and zinc finger domains protein 1)
- gcy-22 (Receptor-type guanylate cyclase gcy-22)
- gcy-29 (Receptor-type guanylate cyclase gcy-29)
- jbts-14 (Transmembrane protein 237 homolog)
- pitp-1 (DDHD domain-containing protein)

Gene set: ASE(WBbt:0005663)
